Transcription factor: ZNF19 (zinc finger protein 19)
Species: Homo sapiens
Database: ChEA3 tissue library, muscle
Content: genes co-expressed with the factor in samples of this tissue

Co-expressed genes (300):
ZNF891, SIGLEC10, FRRS1L, CFAP92, MTO1, SSTR2, FAM47E, POLR1HASP, CHST12, FAM221A, LILRA2, BX004987.1, RP11-515E23.1, HLA-L, CECR7, TPTE2P2, SLC44A3-AS1, WHAMMP3, HSD17B2, KIR3DX1, RP11-286N22.8, IKZF3, TPH2, CCDC30, CAPS2,
ZNF793, HYKK, C2orf92, CTD-2554C21.2, C12orf60, NKAP, GOLGA8R, KIF6, ZNF383, LRRC74B, GSTO2, ANKRD20A5P, SLC27A5, TEX9, CMSS1, CDKL5, ZNF519, FBXO24, ZNF493, AKR1B15, SLFN12L, FAM228B, GLB1L3, C12orf76, RP11-307A17.2,
ZNF670-ZNF695, NOPCHAP1, SLC35E3, CCDC148, HINFP, CCDC125, ZNF471, RP11-10O17.1, HLA-DQA1, RPAP2, SLC35F4, FRK, NPFFR1, NPAP1, C2orf81, INO80C, OR7D2, ZNF200, MACROD2, RP11-308D16.2, MTRFR, CA5B, EFCAB3, KLRD1, RP11-111M22.2,
ADAM32, KIAA2012, ERVW-1, ADH4, CATSPER2, ZNF717, CYP3A5, SLC26A8, CA5A, TSPAN10, SPATA6L, ALG11, ATP9B, CTD-2311M21.2, DLEU1, ZNF527, IGFL4, CHRM5, C4BPB, CFAP69, ZBTB8B, ZNF506, RP11-726G1.1, RP11-226E21.4, ZNF765,
SCN1A, SCG3, OLA1P3, PARP15, DISP2, CCDC122, FSIP2, PLEKHD1, KYNU, NXNL2, LCLAT1, MCF2L2, SRARP, SCIMP, CYB5R5, FAM241A, RP11-74M13.4, RP11-124L9.2, TOGARAM2, ZNF101, NIBAN3, RP11-536C10.3, SLC14A2, LINC02898, WHAMMP2,
AL023806.1, SPN, ZSCAN30, PRDM7, INTU, PPP5D1P, NFX1, WDPCP, ADGRF1, HELB, GYG2P1, SULT1C5P, SCART1, RILPL2, ZNF26, RDH16, ATXN3, HTRA4, RASEF, CYP4F8, CYB5R4, FBXO15, TMEM212, AC008072.1, UNC80,
ITK, POTEC, KPNA5, GALR1, ZNF773, IYD, TMEM192, PCDHA4, TMEM236, PGBD2, CLN5, KIAA1328, SLC28A2, RP11-169L17.3, TCF23, RP11-646I6.3, PDE6A, ZNF571, METTL21A, ZNF347, ABHD12B, TCAF2, CCDC180, AC073065.3, EYS,
ORC4, EFCAB11, C15orf40, ASB3, ZNF480, TPTE, ARHGAP15, LILRB4, BORCS8, SZT2, GTF2IP7, ACBD7, RP11-455G16.1, ASTN2, REDIC1, SMIM31, MIPOL1, ZC3H11D, STK33, ZNF562, PDZD9, ANKRD36BP2, CATSPERG, CCDC171, RP5-1000K24.2,
C4orf36, MAB21L3, SLC22A25, SULT1B1, CCDC169, ZDHHC15, ACSM2A, WTIP, POU2AF1, RP11-153M7.3, SACK1F, ANKRD20A3P, RPS6KA5, ZKSCAN3, SHC4, GOLGA2P5, IQANK1, DPY19L2P2, MOBP, AC005281.1, ZNF713, ODF2L, ZNF490, ZNF429, ADAMTSL3,
TUNAR, FCRL5, SLC24A4, AC007040.11, TESPA1, NWD1, SLC19A4P, FBXO48, TRAPPC3L, ZNF37A, SRD5A1, EPPIN, UTS2B, HTN1, PLPP2, FGF13, LRRC57, SIGLEC8, FOXL2NB, FTO, MACC1, OPHN1, B4GALNT2, WDR31, SFT2D2,
ANXA13, CEP43, PLA2G4D, DCDC1, CRYBB2P1, RP11-47I22.4, RP11-749H20.3, DELEC1, LRRK1, ANKRD18DP, HTN3, EFCAB6, CFAP54, CCDC144A, RP11-386I23.1, APOL4, POU5F2, SNX18P3, MCPH1, PDP2, BLOC1S6, XRCC2, ZNF780A, EFHC1, CTCFL,
ZNF549, KCNV1, GLIPR1L2, RP11-507M3.1, IQCF3, INSL6, AP002962.1, SPP2, SCIN, RSU1P2, GXYLT1P4, UGT1A1, PATE4, KLF8, CATSPERB, TBC1D8B, ZNF674, L2HGDH, CFAP47, TPTEP1, ZNF445, CLLU1, CNDP1, TMEM45A, NANOG
